microRNA set: GO0042770 signal transduction in response to dna damage
Species: Mus musculus
Database: miEAA, miRWalk GO mature

microRNAs (11):
mmu-miR-106b-5p, mmu-miR-124-3p, mmu-miR-141-3p, mmu-miR-17-5p, mmu-miR-19b-3p, mmu-miR-200b-3p, mmu-miR-200c-3p, mmu-miR-20a-5p, mmu-miR-24-3p, mmu-miR-301b-3p, mmu-miR-324-3p
